MYB88 (AT2G02820) (part 1 of 3)
Arabidopsis thaliana, AGRIS AtRegNet

DAP-seq targets, PMID 27203113 (6784):
3BETAHSD/D2, 3xHMG-box1, 4CL1, 4CL3, 4CL5, 5PTase12, 5PTASE13, 5PTase14, A/N-InvC, A/N-InvD, AAC1, AAC3, AACT1, AAE1, AAE11, AAE15, AAE18, AAE3, AAE7, AAO2, AAP1, AAP2, AAP4, AAP6, ABAP1,
ABCA11, ABCA2, ABCB14, ABCB17, ABCB2, ABCB21, ABCB24, ABCB26, ABCB28, ABCB3, ABCB6, ABCB7, ABCB9, ABCC1, ABCC10, ABCC14, ABCC2, ABCC3, ABCC4, ABCC5, ABCC7, ABCC8, ABCD2, ABCF1, ABCF3,
ABCG15, ABCG17, ABCG18, ABCG19, ABCG2, ABCG22, ABCG23, ABCG28, ABCG33, ABCG34, ABCG4, ABCG40, ABCG41, ABCG42, ABCG6, ABCG7, ABCI16, ABCI9, ABI4, ABI5, ABP1, ACA1, ACA10, ACA4, ACA7,
ACC2, ACD1-LIKE, ACD6, ACDO1, ACL5, ACLA-1, ACLB-2, ACO2, ACP1, ACR3, ACR8, ACS1, ACS2, ACT11, ACT3, ACT4, ACX1, ADAP, ADC1, ADC2, ADF3, ADL6, ADPG1, ADS1, ADS4,
ADT2, ADT4, ADT5, ADT6, AFB5, AFR, AGD7, AGF1, AGF2, AGL101, AGL15, AGL21, AGL26, AGL41, AGL56, AGL61, AGL78, AGL82, AGL83, AGL86, AGL93, AGL94, AGO2, AGO3, AGO9,
AGP1, AGP10, AGP11, AGP13, AGP14, AGP15, AGP16, AGP17, AGP18, AGP19, AGP2, AGP21, AGP3, AGP31, AGP5, AGP6, AGP7, AGP9, AGT2, AHG2, AHL19, AHL20, AHL22, AIF1, AIL5,
AILP1, AIR12, AIRP2, AK-HSDH I, AK-LYS1, AKR2, AKRP, AL1, AL4, ALA1, ALA2, ALB1, ALB4, ALDH22A1, ALDH2C4, ALG3, ALL1, ALMT6, ALY1, AMK2, AMR1, AMSH2, AMT1;2, AMT1;3, AMT1;4,
AN, ANAC087, ANK1, ANN5, ANX2, AO1, AO4, AOAT2, AOC2, AOC3, AOC4, AOP3, AOS, AOX1A, AP19, AP2, APC10, APC6, APD1, APE2, APG1, APG3, APK3, APL, APL1,
APM1, APP1, APPB1, APPR6, APR2, APRR2, APS1, APS4, APT4, APT5, APTX, APX2, APY2, AQI, ARA-2, ARA1, ARA12, ARA4, ARABIDILLO-2, ARC3, ARC5, ARF10, ARF11, ARF17, ARF19,
ARF3, ARF9, ARFB1A, ARFB1C, ARG1, ARI13, ARI6, ARIA, ARK2, ARL1, ARLA1D, ARO1, ARO2, ARO3, ARP, ARP4, ARPN, ARR11, ARR3, ASE3, ASG1, ASG3, ASG4, ASIL1, ASIL2,
ASL1, ASL5, ASL9, ASML2, ASN1, ASP2, ASP4, ASP5, AST91, AT-HSFA5, At17.1, AT1G01180, AT1G01230, AT1G01250, AT1G01300, AT1G01310, AT1G01320, AT1G01400, AT1G01490, AT1G01570, AT1G01880, AT1G01920, AT1G01980, AT1G02020, AT1G02040,
AT1G02060, AT1G02110, AT1G02160, AT1G02190, AT1G02260, AT1G02360, AT1G02391, AT1G02480, AT1G02550, AT1G02610, AT1G02650, AT1G02670, AT1G02700, AT1G02810, AT1G02870, AT1G02890, AT1G03050, AT1G03140, AT1G03210, AT1G03220, AT1G03230, AT1G03260, AT1G03270, AT1G03350, AT1G03520,
AT1G03545, AT1G03560, AT1G03620, AT1G03700, AT1G03730, AT1G03830, AT1G03890, AT1G03910, AT1G03920, AT1G03960, AT1G04000, AT1G04030, AT1G04090, AT1G04140, AT1G04150, AT1G04171, AT1G04390, AT1G04445, AT1G04470, AT1G04570, AT1G04590, AT1G04625, AT1G04660, AT1G04700, AT1G04780,
AT1G04800, AT1G04810, AT1G04840, AT1G04880, AT1G04890, AT1G05080, AT1G05135, AT1G05270, AT1G05291, AT1G05370, AT1G05380, AT1G05430, AT1G05520, AT1G05575, AT1G05577, AT1G05640, AT1G05700, AT1G05710, AT1G05790, AT1G05805, AT1G05930, AT1G06030, AT1G06100, AT1G06210, AT1G06265,
AT1G06360, AT1G06370, AT1G06440, AT1G06500, AT1G06540, AT1G06560, AT1G06590, AT1G06620, AT1G06690, AT1G06730, AT1G06750, AT1G06760, AT1G06810, AT1G06830, AT1G06840, AT1G06880, AT1G06890, AT1G06980, AT1G06990, AT1G07030, AT1G07080, AT1G07128, AT1G07135, AT1G07160, AT1G07200,
AT1G07280, AT1G07310, AT1G07520, AT1G07615, AT1G07850, AT1G07940, AT1G08050, AT1G08210, AT1G08240, AT1G08270, AT1G08315, AT1G08390, AT1G08410, AT1G08670, AT1G08735, AT1G08790, AT1G08800, AT1G08940, AT1G09190, AT1G09250, AT1G09280, AT1G09320, AT1G09460, AT1G09510, AT1G09550,
AT1G09645, AT1G09730, AT1G09750, AT1G09820, AT1G09920, AT1G10000, AT1G10050, AT1G10140, AT1G10160, AT1G10310, AT1G10330, AT1G10350, AT1G10380, AT1G10385, AT1G10580, AT1G10650, AT1G10652, AT1G10720, AT1G10770, AT1G10880, AT1G10990, AT1G11020, AT1G11070, AT1G11145, AT1G11150,
AT1G11170, AT1G11185, AT1G11200, AT1G11220, AT1G11265, AT1G11320, AT1G11340, AT1G11360, AT1G11380, AT1G11440, AT1G11480, AT1G11490, AT1G11540, AT1G11655, AT1G11684, AT1G11700, AT1G11740, AT1G11770, AT1G11850, AT1G11860, AT1G11905, AT1G11920, AT1G11930, AT1G11970, AT1G12030,
AT1G12064, AT1G12080, AT1G12130, AT1G12330, AT1G12380, AT1G12411, AT1G12570, AT1G12630, AT1G12760, AT1G12790, AT1G12845, AT1G12850, AT1G12960, AT1G13040, AT1G13200, AT1G13360, AT1G13380, AT1G13460, AT1G13640, AT1G13670, AT1G13760, AT1G13930, AT1G13990, AT1G14040, AT1G14160,
AT1G14170, AT1G14210, AT1G14230, AT1G14260, AT1G14330, AT1G14345, AT1G14430, AT1G14450, AT1G14470, AT1G14480, AT1G14500, AT1G14560, AT1G14580, AT1G14590, AT1G14640, AT1G14650, AT1G14686, AT1G14780, AT1G14800, AT1G14810, AT1G14890, AT1G14910, AT1G14930, AT1G15125, AT1G15130,
AT1G15140, AT1G15165, AT1G15170, AT1G15175, AT1G15200, AT1G15250, AT1G15260, AT1G15330, AT1G15350, AT1G15530, AT1G15670, AT1G15710, AT1G15760, AT1G15790, AT1G15800, AT1G15830, AT1G15840, AT1G16000, AT1G16080, AT1G16170, AT1G16210, AT1G16270, AT1G16350, AT1G16445, AT1G16450,
AT1G16480, AT1G16510, AT1G16630, AT1G16750, AT1G16770, AT1G16825, AT1G16840, AT1G16850, AT1G16870, AT1G17145, AT1G17160, AT1G17232, AT1G17310, AT1G17430, AT1G17620, AT1G17680, AT1G17744, AT1G17820, AT1G18070, AT1G18170, AT1G18191, AT1G18270, AT1G18280, AT1G18360, AT1G18410,
AT1G18440, AT1G18470, AT1G18540, AT1G18700, AT1G18950, AT1G19010, AT1G19030, AT1G19110, AT1G19130, AT1G19170, AT1G19210, AT1G19310, AT1G19320, AT1G19400, AT1G19415, AT1G19450, AT1G19480, AT1G19600, AT1G19690, AT1G19740, AT1G19810, AT1G19835, AT1G19930, AT1G19960, AT1G20030,
AT1G20060, AT1G20110, AT1G20240, AT1G20360, AT1G20370, AT1G20390, AT1G20410, AT1G20470, AT1G20490, AT1G20500, AT1G20520, AT1G20530, AT1G20550, AT1G20580, AT1G20670, AT1G20750, AT1G20790, AT1G20920, AT1G20990, AT1G21080, AT1G21140, AT1G21150, AT1G21300, AT1G21350, AT1G21380,
AT1G21440, AT1G21490, AT1G21500, AT1G21528, AT1G21540, AT1G21610, AT1G21660, AT1G21670, AT1G22000, AT1G22010, AT1G22030, AT1G22110, AT1G22190, AT1G22270, AT1G22290, AT1G22510, AT1G22520, AT1G22600, AT1G22610, AT1G22651, AT1G22670, AT1G22700, AT1G22750, AT1G22800, AT1G22810,
AT1G22850, AT1G22870, AT1G22882, AT1G22890, AT1G22960, AT1G23000, AT1G23180, AT1G23201, AT1G23205, AT1G23220, AT1G23330, AT1G23350, AT1G23390, AT1G23510, AT1G23530, AT1G23560, AT1G23570, AT1G23580, AT1G23610, AT1G23660, AT1G23680, AT1G23780, AT1G23830, AT1G24110, AT1G24140,
AT1G24145, AT1G24148, AT1G24200, AT1G24290, AT1G24440, AT1G24485, AT1G24510, AT1G24530, AT1G24560, AT1G24580, AT1G24610, AT1G24733, AT1G25360, AT1G25370, AT1G25390, AT1G25420, AT1G25480, AT1G25510, AT1G25530, AT1G25550, AT1G26090, AT1G26180, AT1G26218, AT1G26220, AT1G26350,
AT1G26610, AT1G26660, AT1G26665, AT1G26850, AT1G26930, AT1G27040, AT1G27050, AT1G27090, AT1G27170, AT1G27190, AT1G27290, AT1G27385, AT1G27410, AT1G27470, AT1G27530, AT1G27590, AT1G27640, AT1G27660, AT1G27860, AT1G27930, AT1G28020, AT1G28040, AT1G28060, AT1G28070, AT1G28080,
AT1G28090, AT1G28150, AT1G28260, AT1G28281, AT1G28350, AT1G28390, AT1G28620, AT1G28680, AT1G28685, AT1G28690, AT1G28720, AT1G28760, AT1G29000, AT1G29025, AT1G29080, AT1G29090, AT1G29110, AT1G29160, AT1G29195, AT1G29210, AT1G29320, AT1G29380, AT1G29660, AT1G29700, AT1G29710,
AT1G29730, AT1G29790, AT1G29870, AT1G29980, AT1G30030, AT1G30150, AT1G30170, AT1G30180, AT1G30280, AT1G30290, AT1G30455, AT1G30700, AT1G30730, AT1G30740, AT1G30760, AT1G30780, AT1G30800, AT1G30820, AT1G30870, AT1G30890, AT1G30930, AT1G31110, AT1G31240, AT1G31300, AT1G31335,
AT1G31370, AT1G31485, AT1G31530, AT1G31620, AT1G31690, AT1G31720, AT1G31780, AT1G31790, AT1G31850, AT1G31940, AT1G31990, AT1G32040, AT1G32090, AT1G32172, AT1G32190, AT1G32225, AT1G32375, AT1G32570, AT1G32580, AT1G32740, AT1G32780, AT1G32910, AT1G32920, AT1G32950, AT1G32970,
AT1G33110, AT1G33290, AT1G33330, AT1G33420, AT1G33530, AT1G33600, AT1G33670, AT1G33700, AT1G33710, AT1G33760, AT1G33770, AT1G34100, AT1G34250, AT1G34315, AT1G34420, AT1G34480, AT1G34500, AT1G34510, AT1G34520, AT1G34580, AT1G34660, AT1G35330, AT1G35430, AT1G35450, AT1G35510,
AT1G35513, AT1G35545, AT1G35560, AT1G35640, AT1G35880, AT1G36050, AT1G36060, AT1G36580, AT1G36730, AT1G36732, AT1G36800, AT1G39110, AT1G39270, AT1G41760, AT1G42320, AT1G42480, AT1G42700, AT1G43140, AT1G43810, AT1G43886, AT1G43980, AT1G44180, AT1G44542, AT1G44740, AT1G44820,
AT1G44830, AT1G44840, AT1G44890, AT1G44920, AT1G45000, AT1G45140, AT1G45230, AT1G45545, AT1G45688, AT1G46552, AT1G47280, AT1G47410, AT1G47530, AT1G47610, AT1G47655, AT1G47860, AT1G47920, AT1G48120, AT1G48145, AT1G48190, AT1G48268, AT1G48280, AT1G48400, AT1G48405, AT1G48460,
AT1G48540, AT1G48570, AT1G48698, AT1G48740, AT1G48890, AT1G48900, AT1G48960, AT1G49110, AT1G49170, AT1G49245, AT1G49360, AT1G49420, AT1G49450, AT1G49520, AT1G49580, AT1G49590, AT1G49640, AT1G49690, AT1G49900, AT1G49980, AT1G50070, AT1G50110, AT1G50270, AT1G50290, AT1G50440,
AT1G50450, AT1G50530, AT1G50570, AT1G50660, AT1G50730, AT1G50750, AT1G50770, AT1G50880, AT1G50920, AT1G51090, AT1G51340, AT1G51540, AT1G51570, AT1G51580, AT1G51730, AT1G51770, AT1G51915, AT1G51990, AT1G52060, AT1G52100, AT1G52120, AT1G52140, AT1G52210, AT1G52310, AT1G52380,
AT1G52420, AT1G52460, AT1G52630, AT1G52930, AT1G53180, AT1G53190, AT1G53290, AT1G53540, AT1G53610, AT1G53620, AT1G53705, AT1G53760, AT1G53780, AT1G53785, AT1G53801, AT1G53810, AT1G54020, AT1G54035, AT1G54095, AT1G54200, AT1G54220, AT1G54310, AT1G54420, AT1G54500, AT1G54540,
AT1G54880, AT1G54923, AT1G55000, AT1G55070, AT1G55090, AT1G55265, AT1G55340, AT1G55440, AT1G55535, AT1G55550, AT1G55604, AT1G55770, AT1G55800, AT1G55820, AT1G55880, AT1G56090, AT1G56120, AT1G56140, AT1G56150, AT1G56190, AT1G56270, AT1G56290, AT1G56320, AT1G56470, AT1G56480,
AT1G56500, AT1G56612, AT1G56700, AT1G56710, AT1G57690, AT1G57730, AT1G57810, AT1G58037, AT1G58060, AT1G58070, AT1G58150, AT1G58220, AT1G58280, AT1G58320, AT1G58400, AT1G58561, AT1G59630, AT1G59660, AT1G59850, AT1G59885, AT1G59910, AT1G59960, AT1G59970, AT1G60000, AT1G60060,
AT1G60070, AT1G60075, AT1G60095, AT1G60505, AT1G60570, AT1G60990, AT1G61255, AT1G61260, AT1G61450, AT1G61540, AT1G61600, AT1G61660, AT1G61690, AT1G61730, AT1G61770, AT1G61930, AT1G61970, AT1G62085, AT1G62190, AT1G62210, AT1G62240, AT1G62301, AT1G62310, AT1G62320, AT1G62333,
AT1G62420, AT1G62520, AT1G62660, AT1G62870, AT1G62935, AT1G62970, AT1G62981, AT1G63040, AT1G63100, AT1G63210, AT1G63220, AT1G63290, AT1G63470, AT1G63480, AT1G63530, AT1G63550, AT1G63660, AT1G64050, AT1G64150, AT1G64250, AT1G64260, AT1G64270, AT1G64380, AT1G64430, AT1G64460,
AT1G64500, AT1G64572, AT1G64583, AT1G64590, AT1G64600, AT1G64610, AT1G64628, AT1G64710, AT1G64880, AT1G65030, AT1G65070, AT1G65110, AT1G65130, AT1G65200, AT1G65240, AT1G65270, AT1G65342, AT1G65570, AT1G65710, AT1G65760, AT1G65875, AT1G65900, AT1G65990, AT1G66060, AT1G66220,
AT1G66320, AT1G66450, AT1G66460, AT1G66480, AT1G66540, AT1G66660, AT1G66760, AT1G66900, AT1G66920, AT1G67010, AT1G67120, AT1G67328, AT1G67330, AT1G67340, AT1G67420, AT1G67460, AT1G67480, AT1G67570, AT1G67626, AT1G67700, AT1G67750, AT1G67910, AT1G67930, AT1G68140, AT1G68200,
AT1G68220, AT1G68300, AT1G68360, AT1G68380, AT1G68390, AT1G68400, AT1G68440, AT1G68470, AT1G68552, AT1G68600, AT1G68620, AT1G68670, AT1G68735, AT1G68780, AT1G68875, AT1G68907, AT1G68950, AT1G68970, AT1G69050, AT1G69170, AT1G69252, AT1G69280, AT1G69350, AT1G69430, AT1G69470,
AT1G69485, AT1G69630, AT1G69800, AT1G69890, AT1G69900, AT1G69910, AT1G70130, AT1G70150, AT1G70220, AT1G70470, AT1G70570, AT1G70590, AT1G70720, AT1G70740, AT1G70750, AT1G70770, AT1G70870, AT1G70990, AT1G71070, AT1G71110, AT1G71170, AT1G71180, AT1G71200, AT1G71210, AT1G71280,
AT1G71360, AT1G71410, AT1G71480, AT1G71520, AT1G71690, AT1G71760, AT1G71865, AT1G71866, AT1G71870, AT1G71950, AT1G72010, AT1G72030, AT1G72090, AT1G72100, AT1G72131, AT1G72190, AT1G72200, AT1G72210, AT1G72290, AT1G72340, AT1G72500, AT1G72530, AT1G72800, AT1G72810, AT1G72855,
AT1G72860, AT1G72910, AT1G72950, AT1G73090, AT1G73110, AT1G73160, AT1G73320, AT1G73340, AT1G73350, AT1G73430, AT1G73602, AT1G73710, AT1G73740, AT1G73820, AT1G73875, AT1G73885, AT1G73920, AT1G73930, AT1G73950, AT1G74055, AT1G74070, AT1G74220, AT1G74250, AT1G74300, AT1G74330,
AT1G74370, AT1G74390, AT1G74410, AT1G74470, AT1G74510, AT1G74730, AT1G74750, AT1G74820, AT1G74860, AT1G74870, AT1G74929, AT1G75000, AT1G75050, AT1G75150, AT1G75160, AT1G75180, AT1G75200, AT1G75230, AT1G75335, AT1G75460, AT1G75490, AT1G75590, AT1G75620, AT1G75640, AT1G75670,
AT1G75710, AT1G75717, AT1G75800, AT1G75960, AT1G75970, AT1G76070, AT1G76140, AT1G76220, AT1G76240, AT1G76370, AT1G76660, AT1G76705, AT1G76740, AT1G76800, AT1G76878, AT1G76880, AT1G76910, AT1G76955, AT1G76994, AT1G77060, AT1G77200, AT1G77260, AT1G77280, AT1G77310, AT1G77340,
AT1G77405, AT1G77460, AT1G77480, AT1G77520, AT1G77680, AT1G77730, AT1G77770, AT1G77855, AT1G77880, AT1G77890, AT1G77932, AT1G77940, AT1G78010, AT1G78030, AT1G78060, AT1G78110, AT1G78280, AT1G78310, AT1G78400, AT1G78640, AT1G78720, AT1G78790, AT1G78820, AT1G78860, AT1G79030,
AT1G79060, AT1G79070, AT1G79100, AT1G79160, AT1G79240, AT1G79245, AT1G79420, AT1G79470, AT1G79510, AT1G79540, AT1G79600, AT1G79630, AT1G79640, AT1G79660, AT1G79770, AT1G79870, AT1G79890, AT1G79950, AT1G80040, AT1G80120, AT1G80150, AT1G80170, AT1G80180, AT1G80230, AT1G80320,
AT1G80400, AT1G80440, AT1G80450, AT1G80470, AT1G80580, AT1G80610, AT1G80620, AT1G80930, AT2G01008, AT2G01010, AT2G01020, AT2G01021, AT2G01023, AT2G01050, AT2G01130, AT2G01210, AT2G01220, AT2G01240, AT2G01330, AT2G01480, AT2G01510, AT2G01580, AT2G01610, AT2G01630, AT2G01920,
AT2G02050, AT2G02148, AT2G02510, AT2G02600, AT2G02835, AT2G02880, AT2G02960, AT2G02970, AT2G03140, AT2G03180, AT2G03240, AT2G03280, AT2G03410, AT2G03505, AT2G03510, AT2G03640, AT2G03690, AT2G03810, AT2G04110, AT2G04260, AT2G04378, AT2G04740, AT2G04820, AT2G04852, AT2G04860,
AT2G04900, AT2G04930, AT2G04940, AT2G05040, AT2G05270, AT2G05490, AT2G05800, AT2G05920, AT2G06000, AT2G06040, AT2G06420, AT2G06480, AT2G06490, AT2G06830, AT2G06980, AT2G07170, AT2G07180, AT2G07440, AT2G07687, AT2G07689, AT2G07711, AT2G07716, AT2G07730, AT2G07746, AT2G07806,
AT2G07808, AT2G08986, AT2G09795, AT2G09820, AT2G09920, AT2G10589, AT2G10611, AT2G10930, AT2G10940, AT2G10990, AT2G11005, AT2G11020, AT2G11080, AT2G11140, AT2G11730, AT2G11740, AT2G11890, AT2G12370, AT2G12462, AT2G12870, AT2G13080, AT2G13180, AT2G13420, AT2G13431, AT2G13975,
AT2G14220, AT2G14245, AT2G14255, AT2G14370, AT2G14460, AT2G14830, AT2G15020, AT2G15042, AT2G15220, AT2G15320, AT2G15360, AT2G15410, AT2G15555, AT2G15590, AT2G15710, AT2G15720, AT2G15800, AT2G15910, AT2G16200, AT2G16250, AT2G16270, AT2G16510, AT2G16800, AT2G16810, AT2G16890,
AT2G16895, AT2G16940, AT2G16990, AT2G17000, AT2G17010, AT2G17150, AT2G17280, AT2G17350, AT2G17490, AT2G17540, AT2G17610, AT2G17740, AT2G17787, AT2G17860, AT2G17880, AT2G17920, AT2G17970, AT2G18100, AT2G18140, AT2G18150, AT2G18190, AT2G18220, AT2G18330, AT2G18560, AT2G18570,
AT2G18620, AT2G18720, AT2G18721, AT2G18750, AT2G18770, AT2G18840, AT2G18876, AT2G18890, AT2G19090, AT2G19120, AT2G19130, AT2G19220, AT2G19340, AT2G19390, AT2G19400, AT2G19460, AT2G19572, AT2G19650, AT2G19730, AT2G19740, AT2G19796, AT2G19890, AT2G19893, AT2G19970, AT2G20010,
AT2G20110, AT2G20400, AT2G20470, AT2G20500, AT2G20590, AT2G20625, AT2G20635, AT2G20690, AT2G20710, AT2G20720, AT2G20740, AT2G20820, AT2G20835, AT2G20920, AT2G20921, AT2G20950, AT2G21040, AT2G21045, AT2G21100, AT2G21185, AT2G21187, AT2G21230, AT2G21235, AT2G21237, AT2G21300,
AT2G21350, AT2G21360, AT2G21530, AT2G21580, AT2G21630, AT2G21725, AT2G21860, AT2G22060, AT2G22100, AT2G22180, AT2G22241, AT2G22320, AT2G22460, AT2G22520, AT2G22530, AT2G22590, AT2G22790, AT2G22821, AT2G22905, AT2G23060, AT2G23067, AT2G23100, AT2G23110, AT2G23118, AT2G23120,
AT2G23210, AT2G23321, AT2G23330, AT2G23450, AT2G23650, AT2G23700, AT2G23755, AT2G23780, AT2G24020, AT2G24060, AT2G24250, AT2G24280, AT2G24370, AT2G24460, AT2G24560, AT2G24580, AT2G24755, AT2G24800, AT2G24945, AT2G25130, AT2G25200, AT2G25390, AT2G25430, AT2G25520, AT2G25530,
AT2G25670, AT2G25690, AT2G25730, AT2G25740, AT2G25760, AT2G25870, AT2G25890, AT2G25964, AT2G25970, AT2G25980, AT2G26130, AT2G26160, AT2G26355, AT2G26440, AT2G26500, AT2G26610, AT2G26620, AT2G26790, AT2G27130, AT2G27140, AT2G27160, AT2G27180, AT2G27260, AT2G27270, AT2G27285,
AT2G27310, AT2G27402, AT2G27440, AT2G27480, AT2G27580, AT2G27650, AT2G27660, AT2G27670, AT2G27730, AT2G27800, AT2G27850, AT2G27930, AT2G28390, AT2G28450, AT2G28540, AT2G28570, AT2G28625, AT2G28680, AT2G28690, AT2G28770, AT2G28780, AT2G28790, AT2G28970, AT2G29070, AT2G29150,
AT2G29170, AT2G29280, AT2G29590, AT2G29830, AT2G29970, AT2G30020, AT2G30550, AT2G30560, AT2G30650, AT2G30720, AT2G30740, AT2G30766, AT2G30840, AT2G30850, AT2G30960, AT2G31141, AT2G31150, AT2G31290, AT2G31345, AT2G31390, AT2G31460, AT2G31560, AT2G31600, AT2G31620, AT2G31670,
AT2G31810, AT2G31850, AT2G31862, AT2G32020, AT2G32030, AT2G32110, AT2G32130, AT2G32190, AT2G32240, AT2G32280, AT2G32970, AT2G33000, AT2G33010, AT2G33180, AT2G33260, AT2G33280, AT2G33300, AT2G33320, AT2G33410, AT2G33420, AT2G33430, AT2G33509, AT2G33550, AT2G33650, AT2G33680,
AT2G33730, AT2G33793, AT2G33796, AT2G33830, AT2G34010, AT2G34040, AT2G34150, AT2G34240, AT2G34360, AT2G34540, AT2G34670, AT2G34730, AT2G34740, AT2G34890, AT2G34990, AT2G35130, AT2G35215, AT2G35345, AT2G35390, AT2G35430, AT2G35470, AT2G35540, AT2G35612, AT2G35658, AT2G35730,
AT2G35830, AT2G35840, AT2G35859, AT2G35945, AT2G36030, AT2G36145, AT2G36150, AT2G36200, AT2G36210, AT2G36220, AT2G36240, AT2G36261, AT2G36300, AT2G36325, AT2G36430, AT2G36485, AT2G36560, AT2G36580, AT2G36630, AT2G36670, AT2G36700, AT2G36720, AT2G36810, AT2G36815, AT2G36854,
AT2G36881, AT2G36885, AT2G36916, AT2G36950, AT2G37035, AT2G37100, AT2G37110, AT2G37120, AT2G37160, AT2G37200, AT2G37310, AT2G37320, AT2G37362, AT2G37370, AT2G37470, AT2G37580, AT2G37600, AT2G37670, AT2G37700, AT2G37730, AT2G37780, AT2G37890, AT2G37930, AT2G37980, AT2G38070,
AT2G38090, AT2G38100, AT2G38160, AT2G38240, AT2G38250, AT2G38330, AT2G38365, AT2G38420, AT2G38500, AT2G38510, AT2G38520, AT2G38590, AT2G38600, AT2G38680, AT2G38690, AT2G38730, AT2G38823, AT2G38920, AT2G38970, AT2G39210, AT2G39300, AT2G39530, AT2G39580, AT2G39650, AT2G39670,
AT2G39690, AT2G39710, AT2G39795, AT2G39870, AT2G39920, AT2G39980, AT2G40050, AT2G40081, AT2G40116, AT2G40230, AT2G40240, AT2G40390, AT2G40400, AT2G40420, AT2G40460, AT2G40500, AT2G40530, AT2G40570, AT2G40620, AT2G40720, AT2G40765, AT2G40820, AT2G40920, AT2G40935, AT2G41000,
AT2G41060, AT2G41120, AT2G41190, AT2G41312, AT2G41330, AT2G41600, AT2G41650, AT2G41710, AT2G41750, AT2G41790, AT2G41800, AT2G41870, AT2G41890, AT2G41905, AT2G41970, AT2G41990, AT2G42060, AT2G42110, AT2G42150, AT2G42190, AT2G42230, AT2G42247, AT2G42320, AT2G42490, AT2G42550,
AT2G42560, AT2G42710, AT2G42720, AT2G42760, AT2G42780, AT2G42900, AT2G42920, AT2G42975, AT2G43160, AT2G43230, AT2G43260, AT2G43310, AT2G43340, AT2G43375, AT2G43540, AT2G43580, AT2G43630, AT2G43730, AT2G43800, AT2G43850, AT2G43870, AT2G43890, AT2G44130, AT2G44140, AT2G44195,
AT2G44200, AT2G44230, AT2G44410, AT2G44510, AT2G44580, AT2G44640, AT2G44710, AT2G44730, AT2G44735, AT2G44760, AT2G44770, AT2G44830, AT2G44870, AT2G45040, AT2G45090, AT2G45135, AT2G45180, AT2G45290, AT2G45300, AT2G45390, AT2G45530, AT2G45540, AT2G45590, AT2G45600, AT2G45610,
AT2G45630, AT2G45685, AT2G45720, AT2G45730, AT2G45750, AT2G45820, AT2G45850, AT2G45910, AT2G45920, AT2G46060, AT2G46100, AT2G46140, AT2G46160, AT2G46250, AT2G46300, AT2G46308, AT2G46320, AT2G46380, AT2G46420, AT2G46520, AT2G46535, AT2G46630, AT2G46690, AT2G46810, AT2G46850,
AT2G46995, AT2G47090, AT2G47120, AT2G47150, AT2G47310, AT2G47440, AT2G47500, AT2G47560, AT2G47610, AT2G47630, AT2G47640, AT2G47680, AT2G47710, AT2G47740, AT2G47780, AT2G47820, AT2G47844, AT2G47870, AT2G47880, AT2G47950, AT2G47970, AT2G48020, AT2G48030, AT2G48075, AT2G48080,
AT2G48100, AT2G48121, AT2G48130, AT3G01085, AT3G01202, AT3G01210, AT3G01325, AT3G01345, AT3G01472, AT3G01513, AT3G01516, AT3G01570, AT3G01572, AT3G01690, AT3G01705, AT3G01720, AT3G01730, AT3G01740, AT3G01750, AT3G01760, AT3G01820, AT3G01850, AT3G01870, AT3G01890, AT3G01930,
AT3G01940, AT3G01960, AT3G01961, AT3G02030, AT3G02060, AT3G02100, AT3G02120, AT3G02242, AT3G02250, AT3G02280, AT3G02290, AT3G02330, AT3G02430, AT3G02468, AT3G02500, AT3G02530, AT3G02670, AT3G02710, AT3G02820, AT3G02840, AT3G02880, AT3G02910, AT3G03040, AT3G03060, AT3G03070,
AT3G03140, AT3G03150, AT3G03170, AT3G03230, AT3G03290, AT3G03460, AT3G03550, AT3G03590, AT3G03680, AT3G03790, AT3G03890, AT3G03960, AT3G03980, AT3G04140, AT3G04150, AT3G04170, AT3G04200, AT3G04250, AT3G04310, AT3G04330, AT3G04350, AT3G04360, AT3G04500, AT3G04550, AT3G04560,
AT3G04590, AT3G04660, AT3G04715, AT3G04750, AT3G04855, AT3G04900, AT3G04930, AT3G04960, AT3G05130, AT3G05150, AT3G05170, AT3G05230, AT3G05250, AT3G05260, AT3G05340, AT3G05390, AT3G05430, AT3G05500, AT3G05550, AT3G05560, AT3G05610, AT3G05620, AT3G05685, AT3G05835, AT3G05910,
AT3G05980, AT3G06000, AT3G06125, AT3G06130, AT3G06150, AT3G06210, AT3G06280, AT3G06390, AT3G06410, AT3G06433, AT3G06437, AT3G06460, AT3G06470, AT3G06520, AT3G06530, AT3G06545, AT3G06570, AT3G06590, AT3G06620, AT3G06630, AT3G06640, AT3G06670, AT3G06710, AT3G07000, AT3G07030,
AT3G07080, AT3G07120, AT3G07140, AT3G07150, AT3G07195, AT3G07280, AT3G07310, AT3G07350, AT3G07400, AT3G07440, AT3G07480, AT3G07510, AT3G07540, AT3G07565, AT3G07570, AT3G07580, AT3G07620, AT3G07640, AT3G07710, AT3G07730, AT3G07760, AT3G07790, AT3G07810, AT3G07820, AT3G07830
